GO term: endoplasmic reticulum-lysosome membrane contact site
Species: Bos taurus
Database: Gene Ontology annotations
Description: An organelle membrane contact site between the endoplasmic reticulum membrane and the lysosomal membrane.
Identifier: GO:7770052
Synonyms: ER-lysosome contact site; ER-lysosome MCS; lysosome-ER membrane contact site
Parent terms: is a endoplasmic reticulum-vacuole membrane contact site; is a endoplasmic reticulum-endolysosomal membrane contact site
Aspect: cellular component
Evidence codes: IEA electronic annotation

Genes annotated directly (1):
- PDZD8 (PDZ domain containing 8): is active in, IEA
